GO term: 3-phosphoinositide-dependent protein kinase activity
Species: Dictyostelium discoideum
Database: Gene Ontology annotations
Description: Phosphatidylinositol-3-phosphate-dependent catalysis of the reaction: ATP + a protein = ADP + a phosphoprotein.
Identifier: GO:0004676
Synonyms: phosphatidylinositol-3-phosphate protein kinase activity
Parent terms: is a protein serine/threonine kinase activity
Aspect: molecular function
Evidence codes: ISS sequence or structural similarity

Genes annotated directly (1):
- pdkB (PDK1 family protein kinase): enables, ISS
